Curated Gene Ontology annotations of one organism
Evidence codes: EXP inferred from experiment; IDA direct assay; ISS sequence or structural similarity

L-tryptophan catabolic process (biological process, GO:0006569)
- kynB (Kynurenine formamidase): involved in, ISS

arylformamidase activity (molecular function, GO:0004061)
- kynB: enables, ISS

double-stranded DNA binding (molecular function, GO:0003690)
- ddrB (Single-stranded DNA-binding protein DdrB): NOT enables, IDA PMID:20129942

glycine-tRNA ligase activity (molecular function, GO:0004820)
- glyQS (Glycine--tRNA ligase): enables, ISS

homoserine O-acetyltransferase activity (molecular function, GO:0004414)
- metXA (Homoserine O-acetyltransferase): enables, EXP PMID:28581482

protein dimerization activity (molecular function, GO:0046983)
- glyQS: enables, ISS

single-stranded DNA binding (molecular function, GO:0003697)
- ddrB: enables, IDA PMID:20129942

single-stranded DNA helicase activity (molecular function, GO:0017116)
- recA (Protein RecA): enables, IDA PMID:21513512

Organism: Deinococcus geothermalis DSM 11300
